Transcription factor: ZNF177 (zinc finger protein 177)
Species: Homo sapiens
Database: ChEA3 tissue library, innate immunity
Content: genes co-expressed with the factor in samples of this tissue

Co-expressed genes (300):
RPL7P37, DEFT1P, CXorf66, VDAC1P4, MTND6P17, DAZ1, MTND6P12, AC134915.1, AC135999.2, RP11-95P2.4, MTCYBP12, RP11-563H6.1, RP11-483E23.2, DUTP5, IGHV8-51-1, TPMTP3, RP13-313G19.2, RP11-61D1.2, AC073091.2, KB-1582A10.2, PRAMEF6, SERBP1P2, RP11-432M8.1, MTATP6P13, OR2G2,
SPPL2C, RP11-132E11.4, MTND4LP20, RP11-204E4.4, KRTAP20-4, NDUFA5P7, LSM6P2, OR4A1P, RP11-1325J9.1, GU182357.6, AC005040.3, POU5F1P2, SLC6A21P, TMEM207, RPS29P13, RP11-373D7.1, OR7A11P, TTTY25P, AC006326.3, RP11-12N13.1, RP1-276J11.3, OR51G2, MTND5P7, VN1R53P, SPANXB1,
RARRES2P5, ZDHHC20P2, RP11-56O18.1, MOB1AP2, ATP5MC1P8, VTA1P1, OR8J3, RP11-235G24.2, TP53TG3, RP11-162D9.1, AC002069.6, ELK2BP, CDC27P2, RNASE12, RP11-266I3.8, RP11-804M7.2, KLK3, RP11-144A16.3, OR11M1P, CTA-444M12.3, OR10R2, OR10D3, OR13C4, RP11-529J17.1, RP4-663N10.3,
CH17-164J11.1, AMZ2P2, RPL31P40, HMGB3P15, ELOCP11, ELOCP16, OR5P3, RP11-1030E3.2, RPL32P35, KRTAP9-3, RP11-35D5.4, RBMY1D, GCNT1P2, SEPHS1P7, RP5-944M2.4, RP11-242C24.3, AC092066.6, MTCO3P30, RP11-69A21.2, ARAFP2, RP5-1193P9.4, SNRPGP13, MTCO1P44, OR7A15P, RP11-359P18.1,
OR12D1, PNLIPRP2, OR52A5, TRIM64B, KYNUP1, RPL31P12, RP11-62L10.1, OR10H3, RP11-208C17.4, RP11-2G1.2, RBMY2JP, RP11-235D19.2, RP11-373A6.1, USP17L13, RP11-1081L13.5, HMGN2P22, RP13-228J13.9, MTND6P15, SLCO1B3, RP11-776A13.2, OR51I2, OR4A18P, OR2AF1P, RP11-506B6.5, MTND6P6,
GXYLT1P2, RPS20P35, TRIM51CP, DEFB130A, RP11-1236K1.1, HNRNPA3P5, RP11-769N22.2, RP13-492C18.2, KRTAP9-7, IGFL1P2, CDY3P, RP11-429O2.1, RP11-296L20.1, NFU1P1, VN1R87P, RP11-223J15.2, RP11-472E5.3, RPL17P12, DNAAF11P1, USP17L9P, RP11-390K5.1, GIP, OR4F6, OR6C7P, RBMY2WP,
RP11-336F14.1, OR4C49P, RP11-639F1.1, USP17L21, OR5H2, GPRC6A, HMGN1P4, RP11-460B17.1, OR5D16, RP11-94P11.3, RPS23P8, NF1P9, ADH5P3, AC016909.2, RP11-774G5.1, AC103563.3, SLC5A4P1, RP11-1217F2.18, URAD, CYCSP44, YPEL5P1, RP11-56L13.4, RP11-478B9.2, RP11-468N14.5, CTD-2206N4.1,
RPS27P5, RPS20P2, RP11-69L16.6, GS1-44D20.1, RP11-163O19.16, USP9YP30, DEFB115, OR2A12, BNIP3P32, FTH1P9, RP11-468N14.12, MAGEA1, RP11-107P7.1, ATP6V1B1, ATP5PBP4, WI2-2373I1.1, MIPEPP2, RP3-359N14.1, ANKRD26P2, RP11-129O7.2, NEFHP1, AC012493.1, C18orf63, PTGR3, KRTAP7-1,
RP11-505O17.1, H2BW2, ARSDP1, RP11-761N21.2, TEX47, EFNA5, MTND2P5, RPL6P27, POTEB2, CYP2C8, OR4C3, RP11-375N15.1, NR1H5P, OR52E1, LRRIQ3, RBMY2HP, CBX1P3, LLNLF-187D8.1, RP11-267M23.7, BUD31P1, DNAJC19P1, OR4R1P, ZCCHC18, GAS2L1P2, LL0XNC01-116E7.5,
ACVR2B, ZNF397, RP11-119F7.6, CALM2P1, ELP2, RP11-290O12.1, CD8B2, EEF1DP7, TRMT112P2, RP11-747I9.1, RPL39P3, CNOT7, RAC1P6, MED28P2, PRAMEF5, RP11-548K12.5, OR5AL1, CNDP1, UGT1A8, RP11-55C6.1, RPL36P20, RP11-317P15.6, MTND1P23, RP11-163O19.10, PKP2,
RP11-231N9.1, UBE2V1P12, KB-1683C8.1, RP11-408E5.4, RPL5, AC109829.1, KCNU1, DEFB107B, RP11-603B24.6, RPL13AP5, MTND4P11, RP11-325O24.5, DEFB107A, COL11A2P1, GOLM2, ERBB3, ZNF30, RP11-1396O13.13, DMRTC1B, OR4N3P, REN, MRPS5P4, DAAM1, ZSWIM5P3, CTD-2287O16.1,
KAT7, MAGEB4, CCNB1IP1, ZBTB25, OR5BR1P, OR11J2P, MRGPRX1, ARAFP1, VAMP2, THNSL1, NANOGNBP3, PTMA, OR7E117P, ZNF546, MOCS1, PDXP, SOCS5P2, PRAMEF9, SMAD9, OSTN, RP11-407A16.8, CDKN2D, UBL5P1, SPATS2, RPRD2
